Disease: KBG syndrome
Species: Xenopus tropicalis
Database: Alliance of Genome Resources disease annotations
Description: A syndrome that is characterized by short stature, moderate to severe degrees of mental retardation, developmental abnormalities of the limbs, bones of the spine (vertebrae), extremities, and/or underdevelopment of the bones of the skeleton.
Identifier: DOID:14780
Synonyms: KBGS; Short stature, characteristic facies, macrodontia, mental retardation, and skeletal anomalies
Parent terms: is a spinal disease; is a bone development disease; is a intellectual disability; is a syndrome; is a Facies; is a Multiple Abnormalities; is a Tooth Abnormalities
Evidence codes: IEA electronic annotation

Associated genes (1):
- ankrd11 (ankyrin repeat domain 11): implicated via orthology, IEA based on ANKRD11 (Hsa), Ankrd11 (Mmu)
